Organism: Homo sapiens
Source: miEAA, GO Annotations indirect mature

microRNAs (221):
hsa-let-7a-5p, hsa-miR-1-3p, hsa-miR-101-3p, hsa-miR-103a-3p, hsa-miR-1224-3p, hsa-miR-1228-3p, hsa-miR-1245a, hsa-miR-125a-3p, hsa-miR-125a-5p, hsa-miR-1260a, hsa-miR-1260b, hsa-miR-1264, hsa-miR-1281, hsa-miR-1298-5p, hsa-miR-1305, hsa-miR-142-3p, hsa-miR-143-5p, hsa-miR-148b-3p, hsa-miR-153-5p, hsa-miR-155-5p, hsa-miR-15a-5p, hsa-miR-15b-5p, hsa-miR-16-5p, hsa-miR-181a-5p, hsa-miR-1915-3p,
hsa-miR-192-5p, hsa-miR-195-5p, hsa-miR-197-3p, hsa-miR-1976, hsa-miR-204-5p, hsa-miR-205-3p, hsa-miR-205-5p, hsa-miR-2053, hsa-miR-211-5p, hsa-miR-212-5p, hsa-miR-214-5p, hsa-miR-215-5p, hsa-miR-22-3p, hsa-miR-2276-5p, hsa-miR-2355-5p, hsa-miR-23b-3p, hsa-miR-24-3p, hsa-miR-25-3p, hsa-miR-27a-3p, hsa-miR-27b-3p, hsa-miR-3065-5p, hsa-miR-3136-5p, hsa-miR-3152-3p, hsa-miR-3154, hsa-miR-3155a,
hsa-miR-3155b, hsa-miR-3170, hsa-miR-3179, hsa-miR-3183, hsa-miR-3184-3p, hsa-miR-3189-5p, hsa-miR-32-5p, hsa-miR-320e, hsa-miR-324-3p, hsa-miR-335-5p, hsa-miR-3529-3p, hsa-miR-3613-3p, hsa-miR-3671, hsa-miR-3685, hsa-miR-371a-5p, hsa-miR-371b-5p, hsa-miR-372-5p, hsa-miR-373-5p, hsa-miR-375-3p, hsa-miR-378a-5p, hsa-miR-378g, hsa-miR-383-5p, hsa-miR-384, hsa-miR-3919, hsa-miR-3927-5p,
hsa-miR-3934-5p, hsa-miR-3942-3p, hsa-miR-4279, hsa-miR-4284, hsa-miR-4287, hsa-miR-4310, hsa-miR-4330, hsa-miR-4432, hsa-miR-4437, hsa-miR-4438, hsa-miR-4439, hsa-miR-4469, hsa-miR-4485-5p, hsa-miR-4486, hsa-miR-449c-3p, hsa-miR-4503, hsa-miR-4649-5p, hsa-miR-4672, hsa-miR-4674, hsa-miR-4685-3p, hsa-miR-4701-5p, hsa-miR-4716-5p, hsa-miR-4722-3p, hsa-miR-4723-3p, hsa-miR-4726-3p,
hsa-miR-4743-5p, hsa-miR-4756-3p, hsa-miR-4757-5p, hsa-miR-4760-3p, hsa-miR-4772-5p, hsa-miR-4781-3p, hsa-miR-4793-3p, hsa-miR-4793-5p, hsa-miR-4797-5p, hsa-miR-484, hsa-miR-490-3p, hsa-miR-498-5p, hsa-miR-499a-5p, hsa-miR-501-5p, hsa-miR-508-5p, hsa-miR-513a-5p, hsa-miR-517c-3p, hsa-miR-5196-3p, hsa-miR-519a-3p, hsa-miR-519b-3p, hsa-miR-532-3p, hsa-miR-544a, hsa-miR-548a-3p, hsa-miR-548a-5p, hsa-miR-548ae-3p,
hsa-miR-548ah-3p, hsa-miR-548aj-3p, hsa-miR-548am-3p, hsa-miR-548aq-3p, hsa-miR-548ar-3p, hsa-miR-548av-5p, hsa-miR-548az-3p, hsa-miR-548c-3p, hsa-miR-548e-3p, hsa-miR-548f-3p, hsa-miR-548j-3p, hsa-miR-548k, hsa-miR-548n, hsa-miR-548x-3p, hsa-miR-5571-3p, hsa-miR-5582-3p, hsa-miR-5693, hsa-miR-570-3p, hsa-miR-590-3p, hsa-miR-607, hsa-miR-6071, hsa-miR-6077, hsa-miR-616-5p, hsa-miR-640, hsa-miR-642a-5p,
hsa-miR-6499-3p, hsa-miR-6512-3p, hsa-miR-6513-3p, hsa-miR-6514-3p, hsa-miR-6516-3p, hsa-miR-661, hsa-miR-6715a-3p, hsa-miR-6715b-3p, hsa-miR-6720-5p, hsa-miR-6727-3p, hsa-miR-6729-5p, hsa-miR-6738-3p, hsa-miR-6742-3p, hsa-miR-6744-3p, hsa-miR-6747-3p, hsa-miR-6749-3p, hsa-miR-6750-3p, hsa-miR-6764-5p, hsa-miR-6765-3p, hsa-miR-6768-5p, hsa-miR-6769b-3p, hsa-miR-6770-5p, hsa-miR-6776-5p, hsa-miR-6778-3p, hsa-miR-6787-3p,
hsa-miR-6790-3p, hsa-miR-6791-3p, hsa-miR-6792-5p, hsa-miR-6807-5p, hsa-miR-6811-3p, hsa-miR-6813-3p, hsa-miR-6821-3p, hsa-miR-6825-5p, hsa-miR-6828-3p, hsa-miR-6829-3p, hsa-miR-6832-3p, hsa-miR-6840-3p, hsa-miR-6845-3p, hsa-miR-6847-3p, hsa-miR-6849-3p, hsa-miR-6852-5p, hsa-miR-6855-5p, hsa-miR-6867-3p, hsa-miR-6878-3p, hsa-miR-6884-3p, hsa-miR-6890-5p, hsa-miR-6892-3p, hsa-miR-7106-5p, hsa-miR-7110-3p, hsa-miR-7113-3p,
hsa-miR-7151-3p, hsa-miR-7151-5p, hsa-miR-7157-5p, hsa-miR-764, hsa-miR-766-3p, hsa-miR-766-5p, hsa-miR-7703, hsa-miR-7856-5p, hsa-miR-7977, hsa-miR-8054, hsa-miR-8068, hsa-miR-8079, hsa-miR-8086, hsa-miR-8087, hsa-miR-874-5p, hsa-miR-877-3p, hsa-miR-892a, hsa-miR-92a-3p, hsa-miR-92b-3p, hsa-miR-939-3p, hsa-miR-943

microRNA set: intraciliary anterograde transport (GO:0035720)
